Organism: Homo sapiens
Source: miEAA, NPInter mature

microRNAs (3):
- hsa-miR-125b-5p
- hsa-miR-129-5p
- hsa-miR-760

microRNA set: HOXA13
